Organism: Mus musculus
Source: Gene Ontology annotations
Aspect: biological process
Evidence codes: IEA electronic annotation; ISO sequence orthology; ISS sequence or structural similarity

Genes annotated directly (2):
- Hlcs (holocarboxylase synthetase (biotin- [propriony-Coenzyme A-carboxylase (ATP-hydrolysing)] ligase)): involved in, ISS; ISO
- Otc (ornithine transcarbamylase): involved in, IEA

GO term: response to biotin
Any process that results in a change in state or activity of a cell or an organism (in terms of movement, secretion, enzyme production, gene expression, etc.) as a result of a biotin stimulus.
Identifier: GO:0070781
Synonyms: response to Bios IIB; response to coenzyme R; response to vitamin B7; response to vitamin H
Parent terms: is a response to vitamin; is a response to nitrogen compound; is a response to oxygen-containing compound
